Compound: DEHP
Species: Homo sapiens
Database: DSigDB
Evidence: ChEMBL activity

Targets (1):
- ALDH1A1 (aldehyde dehydrogenase 1 family member A1): Potency 22387.2 nM
